Organism: Aspergillus nidulans FGSC A4
Source: Gene Ontology annotations
Aspect: biological process
Evidence codes: IBA biological aspect of ancestor

Genes annotated directly (1):
- ANIA_00287 (WD repeat-containing protein): involved in, IBA

GO term: negative regulation of fatty acid biosynthetic process
Any process that stops, prevents, or reduces the frequency, rate or extent of the chemical reactions and pathways resulting in the formation of fatty acids.
Identifier: GO:0045717
Synonyms: down regulation of fatty acid biosynthetic process; down-regulation of fatty acid biosynthetic process; downregulation of fatty acid biosynthetic process; negative regulation of fatty acid anabolism; negative regulation of fatty acid biosynthesis; negative regulation of fatty acid formation
Parent terms: is a regulation of fatty acid biosynthetic process; is a negative regulation of fatty acid metabolic process; is a negative regulation of lipid biosynthetic process
Regulates: negatively regulates fatty acid biosynthetic process
